Organism: Danio rerio
Source: FishEnrichr library Phenotype GeneRIF
Set type: genes linked to the term through PubMed papers that mention both

Genes (10):
myf5 barx1 mkxa pitx2 fgfr1a rnf2 cyp26b1 wnt8a fgfr2 fgf3

Gene list: pharyngeal muscle development
